# abnormal tongue morphology

Organism: Rattus norvegicus
Source: Rat Genome Database, Mammalian Phenotype annotations

any structural anomaly of the mobile mass of muscular tissue and surrounding epithelial tissue occupying the cavity of the mouth and forming part of the floor

Genes whose perturbation gives this phenotype (1):
- Edaradd (EDAR associated via death domain): PMID:22013926

Further genes annotated to more specific terms (1):
Gla

Identifier: MP:0000762
Parent terms: is a abnormal mouth morphology; is a abnormal digestive system morphology
Child terms with annotated genes: increased tongue size (1); long tongue (1)
